Organism: Homo sapiens
Source: Enrichr library Rummagene kinases
Set type: gene sets mined from supplementary tables of open-access papers
Resource: https://rummagene.com/

Genes (167):
ZBTB1, P3H3, URB1, BCL2, ZNF189, MFAP3, SHOC1, TTLL7, C5AR1, AMPH, ATXN7L1, WBP1L, CDKL5, SCGB3A2, YWHAG, TTC28, NXPE3, EXOC6, KLHL36, ABCG2, SDR42E1, SLC1A3, LGALS4, FMO4, SMOC2,
KLF9, EDA2R, DOCK4, INPP5F, NAAA, SOS2, TMEM185A, PKD2, B3GALT5, UPP1, SRGAP3, HSPA2, NCBP3, PDE3B, RBL2, PTPN14, JAK2, NSUN2, GEN1, ARRDC3, SLC7A8, ARHGAP26, ATOSA, BACH2, DPYSL2,
MEAF6, TBCE, PRIMPOL, RHOBTB1, ZMIZ1, SRCIN1, PHF21B, PLCE1, SPIN1, RANBP17, SNCA, UBOX5, ATPSCKMT, XPC, FKBP5, TPM3, HYAL4, MTURN, SMAD6, GABPA, ATAD2, PDLIM1, EPHA7, SMC6, OSBPL1A,
ANKRD45, SMAD9, TENT2, FAM169A, NFE2L1, XPR1, FNDC3B, ZDHHC14, OSBPL6, APPL2, LTBP1, DHRS3, MTM1, KPNA3, LDLRAD4, SLC46A3, TCAIM, TPST2, WASL, STAT4, CHKA, MATN2, CDC14A, AKTIP, KIF13A,
TMEM50B, ACADL, GEMIN8, PHYHD1, COX10, MBOAT2, TXLNB, GRK3, ZMAT1, COLQ, KATNIP, IRF6, TBC1D14, GLRB, DIXDC1, ZNF106, SDSL, IL31RA, IL6ST, UNC80, JARID2, KCNAB2, ATP2C1, MRTFB, TBC1D1,
PDZD2, RBKS, ANTXR2, GABPB2, B3GALNT2, PRICKLE2, C1QTNF7, STX19, PPP1CB, SKI, PGAP2, MAP2, DNAJA2, ASIP, PCSK5, PTPN11, CHST3, SPART, HEG1, ATOH8, RYBP, TBC1D8, TRPC1, ZYG11B, TRNP1,
ZNF827, CLHC1, PDE7A, SLITRK4, SPRED2, C6, FLI1, MTUS1, UACA, CC2D2A, ZNF518A, GLG1, ILDR2, SKA2, MTMR14, RAB11FIP1, ST3GAL4

Gene list: PMC9528698-NIHMS1835045-supplement-Supp Table 11 4.xlsx-TTN control-Gene TTN
Study: PMC9528698
